Transcription factor: AIRE (autoimmune regulator)
Species: Homo sapiens
Database: ChEA3 tissue library, hematopoietic
Content: genes co-expressed with the factor in samples of this tissue

Co-expressed genes (300):
NOX5, DHX57, AL353997.11, RP11-405F3.2, PIH1D2, RP11-566H16.1, IGLVIV-53, RP11-112L18.1, CDK2AP2P3, OR4C3, BX842568.1, OR2A14, CRISP1, PHB1P16, CTD-2020P22.1, OR4C46, OR12D3, CIMIP7, LRRC31, GTSF1L, RP11-341D18.6, TRPV4, UQCRBP3, OR8J3, CDK2AP2P1,
RPL5P19, RP4-604G5.3, PLEKHA3, AC140725.8, PTGER4P2, RP11-589M2.1, RP11-439E19.6, RP11-362I1.2, OR4C7P, TRIM75, AC027612.3, USP9YP9, KRT18P8, RP11-554D14.1, ZSCAN4, CHI3L2, YME1L1, DNAH11, RP11-234P3.4, RP11-492D6.3, RP11-382F24.1, AC068042.1, LA16C-2F2.5, CGB2, RP11-75L1.6,
CDK2AP2P2, KRT17P5, TAF1A, TMPRSS11BNL, HHLA2, HTR1E, GPR158, MAGI1, SLC16A10, MDH1B, OR1S2, NXNL2, BCAS4, AC010894.4, SHISA9, OR1X5P, ATP2C2, PDPK2P, PNPLA3, UGT2B27P, CIR1P3, KRT18P10, AC002429.5, OR1S1, RP11-434D2.11,
CYP27C1, SPATA2P1, ONECUT3, CNKSR3, BEND2, DNAL1, ZNF771, AL691477.1, GSDMC, SLCO1C1, WDR17, PCDHB13, GPR157, WTIP, CA14, L2HGDH, KIR3DX1, ANKRD33, PDE4C, XKR9, LHFPL5, TRAV12-3, PSPH, MPLKIP, ZNF81,
RP3-521E19.3, RP11-504P24.3, GTF2IRD2, MUC15, ARHGEF4, LL0XNC01-220B11.1, CEACAM19, SLC22A9, ZNF716, HAVCR1, HCFC2, OR51D1, AC008132.13, FBXO27, ARHGAP5, UNC45B, SLC25A34, GRK1, RP11-111M22.2, KDM4E, PCDHA5, GGT5, ZNF793, DOCK8-AS1, LDHAL6CP,
HERC2P8, HERC2P5, ABCC9, FAM181B, RP11-119H12.4, SLC28A2, BAZ2A, SSTR2, RXYLT1, SHROOM4, CCDC198, TTLL4, OPRD1, UEVLD, ODAPH, ZNF594, NPFFR1, C2orf92, DNAH10OS, CHST6, TMEM130, RP11-809N15.3, PRELID3BP1, INSYN1, GLB1L3,
UBAP1L, ACOT11, PCDHA10, OFCC1, STRA6, RPL18AP17, ZNF774, TMED3, TERB1, AC090625.1, PTGIR, CH507-210P18.3, MIOX, CIBAR1P2, TCF23, KCNA7, PRR27, CACNB3, RHBG, GRIK2, CCDC142, MOBP, MAS1, ARFGEF3, EFCAB12,
CCNYL2, MOGAT3, CPT1C, OLA1P3, CTB-50L17.14, KIF18BP1, GGT6, KRR1, SLC35E3, ZNF382, CIART, ZNF843, KRTAP9-6, NIPA2P1, ADAMTS4, RORB, SLC23A3, RPL39L, RP11-428G5.7, TMEM156, RP11-286N22.8, MTCO3P43, RILPL1, MIR9-1HG, ATP6V0D2,
MAEA, APBA3, HAMP, LGSN, ABHD12B, TMEM169, RERG, CCR4, FAM151B, DACT3, DRAXIN, IRAK1BP1, TFAP4, C5AR2, FUT9, USHBP1, ZNF286B, RP11-108M12.2, DENND2A, SYP, OR10K2, TSPAN10, C3orf70, SCIN, SAG,
SLC35F1, CA6, NKAIN4, SLC36A3, PLXDC1, TLCD2, RIMS2, GSDMA, OR13I1P, DNAH7, ALPK1, MTFMT, MAP3K15, RDH13, AC016712.1, ZNF554, GRAMD2A, ZNF969P, OLAH, LGI1, OR4G2P, MIX23P5, MAST1, PSMD10P2, LUZP2,
AC006994.3, SCRG1, FGD4, CTRC, C1orf210, MANSC1, KRTAP21-1, RP11-680E19.1, MYO15A, CFAP221, SHC4, RPL12P29, CELA2A, ACTR3C, SLC1A6, BNIP3P28, LCTL, MARVELD3, TIGD1, ADAM29, SLC1A2, RFTN2, SERPINA10, DENND2C, TNNI1,
RP1-296G17.3, RSPH10B, ZNF829, RP11-157L3.11, NAGPA, YWHAQP5, GGT3P, CTB-23I7.2, ABCA8, A1BG, KCNK3, RSU1P2, TRPV3, ZNF526, RGS12, CTB-159G17.4, GALNT16, ADGRG2, PRMT8, TMSB15A, ITIH5, UGT8, LRRC49, RNF222, CCDC27
